Organism: Mus musculus
Source: MSigDB 2026.2.Mm, GO biological process

Members (39):
- Acsl1 (acyl-CoA synthetase long-chain family member 1)
- Acsl4 (acyl-CoA synthetase long-chain family member 4)
- Acsl5 (acyl-CoA synthetase long-chain family member 5)
- Acsl6 (acyl-CoA synthetase long-chain family member 6)
- Agtr2 (angiotensin II receptor, type 2)
- Akt1 (Akt serine/threonine kinase 1)
- Akt2 (Akt serine/threonine kinase 2)
- Atp5pf (ATP synthase peripheral stalk subunit F6)
- Avpr1b (arginine vasopressin receptor 1B)
- Cyp4f15 (cytochrome P450, family 4, subfamily f, polypeptide 15)
- Edn1 (endothelin 1)
- Eprs1 (glutamyl-prolyl-tRNA synthetase 1)
- Erfe (erythroferrone)
- Fabp3 (fatty acid binding protein 3, muscle and heart)
- Fis1 (fission, mitochondrial 1)
- Hrh2 (histamine receptor H2)
- Hrh3 (histamine receptor H3)
- Il1a (interleukin 1 alpha)
- Il1b (interleukin 1 beta)
- Irs2 (insulin receptor substrate 2)
- Map2k6 (mitogen-activated protein kinase kinase 6)
- Mapk9 (mitogen-activated protein kinase 9)
- Mif (macrophage migration inhibitory factor (glycosylation-inhibiting factor))
- Ntsr1 (neurotensin receptor 1)
- Oxt (oxytocin)
- P2rx7 (purinergic receptor P2X, ligand-gated ion channel, 7)
- P2ry2 (purinergic receptor P2Y, G-protein coupled 2)
- Pla2g10 (phospholipase A2, group X)
- Pla2g3 (phospholipase A2, group III)
- Pla2g4a (phospholipase A2, group IVA (cytosolic, calcium-dependent))
- Pla2g6 (phospholipase A2, group VI)
- Pla2r1 (phospholipase A2 receptor 1)
- Ptges (prostaglandin E synthase)
- Repin1 (replication initiator 1)
- Sstr4 (somatostatin receptor 4)
- Syk (spleen tyrosine kinase)
- Thbs1 (thrombospondin 1)
- Tnfrsf11a (tumor necrosis factor receptor superfamily, member 11a, NFKB activator)
- Tnfsf11 (tumor necrosis factor (ligand) superfamily, member 11)

Gene set: GOBP_REGULATION_OF_FATTY_ACID_TRANSPORT
regulation of fatty acid transport
Exact source: GO:2000191
